ISLR (Homo sapiens): relations recorded in curated interaction databases

ISLR interacts with ACOT9 (IntAct/BioGRID) [PMID 26186194, 28514442, 33961781]; AGPAT1 (BioGRID) [PMID 33961781]; AHCTF1 (BioGRID) [PMID 26186194, 33961781]; ARSK (IntAct/BioGRID) [PMID 26186194, 28514442, 33961781]; ART5 (BioGRID) [PMID 33961781]; ATP13A3 (IntAct/BioGRID) [PMID 26186194, 28514442, 33961781]; B3GNT2 (BioGRID) [PMID 33961781]; BCKDK (IntAct/BioGRID) [PMID 26186194, 28514442, 33961781]; BMP7 (BioGRID) [PMID 26186194]; CACNA2D1 (IntAct/BioGRID) [PMID 26186194, 28514442]; CACNA2D2 (BioGRID) [PMID 33961781]; CD109 (BioGRID) [PMID 26186194]; CDC6 (IntAct/BioGRID) [PMID 26186194, 28514442, 33961781]; CELSR1 (BioGRID) [PMID 33961781]; CERCAM (IntAct/BioGRID) [PMID 28514442, 33961781]; CHCHD6 (BioGRID) [PMID 33961781]; CHPF2 (BioGRID) [PMID 33961781]; CHST12 (BioGRID) [PMID 33961781]; CHSY3 (IntAct/BioGRID) [PMID 26186194, 28514442, 33961781]; CILP2 (BioGRID) [PMID 33961781]; CLPTM1L (BioGRID) [PMID 33961781]; CLSTN1 (BioGRID) [PMID 33961781]; CNPY3 (IntAct/BioGRID) [PMID 26186194, 28514442, 33961781]; CNPY4 (IntAct/BioGRID) [PMID 28514442, 33961781]; CNTNAP3 (BioGRID) [PMID 33961781].
ISLR interacts with CNTNAP3B (BioGRID) [PMID 33961781]; CRELD2 (BioGRID) [PMID 33961781]; CRLF1 (BioGRID) [PMID 33961781]; CTSF (BioGRID) [PMID 26186194, 33961781]; DDX11L8 (IntAct/BioGRID) [PMID 26186194, 28514442]; DDX19B (BioGRID) [PMID 33961781]; DHCR7 (BioGRID) [PMID 33961781]; DNAJC11 (BioGRID) [PMID 33961781]; EDEM3 (BioGRID) [PMID 33961781]; EIF2B4 (BioGRID) [PMID 33961781]; ERMP1 (BioGRID) [PMID 33961781]; GALNS (IntAct/BioGRID) [PMID 26186194, 28514442, 33961781]; GALNT18 (BioGRID) [PMID 33961781]; GALNT5 (BioGRID) [PMID 33961781]; GCNT1 (IntAct/BioGRID) [PMID 26186194, 28514442, 33961781]; GLB1L (BioGRID) [PMID 33961781]; GNPTG (BioGRID) [PMID 26186194]; GPC3 (IntAct/BioGRID) [PMID 28514442]; GPD1L (IntAct/BioGRID) [PMID 26186194, 28514442, 33961781]; GUSB (BioGRID) [PMID 33961781]; HSP90B1 (BioGRID) [PMID 33961781]; HSPA5 (BioGRID) [PMID 26186194]; IDUA (BioGRID) [PMID 33961781]; IL17RA (BioGRID) [PMID 33961781]; INTS4 (BioGRID) [PMID 26186194].
ISLR interacts with ITGA7 (BioGRID) [PMID 33961781]; LAMA5 (BioGRID) [PMID 33961781]; LAMB2 (BioGRID) [PMID 33961781]; LARS2 (BioGRID) [PMID 33961781]; LMLN (IntAct/BioGRID) [PMID 28514442, 33961781]; LPCAT2 (BioGRID) [PMID 33961781]; LPCAT4 (BioGRID) [PMID 26186194]; LRFN3 (BioGRID) [PMID 26186194]; LRIG2 (BioGRID) [PMID 33961781]; LRRC1 (BioGRID) [PMID 33961781]; LRRC40 (IntAct/BioGRID) [PMID 26186194, 28514442]; MANBA (BioGRID) [PMID 33961781]; MBTPS1 (BioGRID) [PMID 33961781]; MDN1 (BioGRID) [PMID 26186194]; METRN (BioGRID) [PMID 33961781]; MGAT5 (BioGRID) [PMID 26186194]; MTG1 (IntAct/BioGRID) [PMID 26186194, 28514442, 33961781]; MTOR (BioGRID) [PMID 33961781]; MYO19 (BioGRID) [PMID 33961781]; NEK4 (IntAct/BioGRID) [PMID 26186194, 28514442, 33961781]; NTPCR (BioGRID) [PMID 33961781]; OAF (BioGRID) [PMID 33961781]; OLFM2 (BioGRID) [PMID 33961781]; OS9 (BioGRID) [PMID 33961781]; PCSK9 (BioGRID) [PMID 33961781].
ISLR interacts with PCYOX1 (BioGRID) [PMID 26186194]; PGAP1 (IntAct/BioGRID) [PMID 26186194, 28514442]; PLAU (BioGRID) [PMID 33961781]; PLXNA1 (BioGRID) [PMID 33961781]; PLXNA3 (BioGRID) [PMID 33961781]; POGLUT1 (BioGRID) [PMID 33961781]; POM121C (BioGRID) [PMID 33961781]; PON2 (BioGRID) [PMID 33961781]; PPOX (BioGRID) [PMID 26186194]; PSMC6 (BioGRID) [PMID 33961781]; PTP4A1 (BioGRID) [PMID 26186194]; QSOX1 (BioGRID) [PMID 33961781]; RDH11 (BioGRID) [PMID 33961781]; RFC3 (BioGRID) [PMID 33961781]; RHOBTB3 (IntAct/BioGRID) [PMID 26186194, 28514442, 33961781]; RHOT1 (BioGRID) [PMID 33961781]; RPL23 (BioGRID) [PMID 33961781]; RTEL1 (IntAct/BioGRID) [PMID 26186194, 28514442, 33961781]; SEL1L (BioGRID) [PMID 33961781]; SEMA3B (BioGRID) [PMID 33961781]; SEMA6B (BioGRID) [PMID 33961781]; SETX (IntAct/BioGRID) [PMID 26186194, 28514442, 33961781]; SFXN1 (BioGRID) [PMID 33961781]; SFXN2 (BioGRID) [PMID 33961781]; SFXN3 (BioGRID) [PMID 33961781].
ISLR interacts with SGPL1 (IntAct/BioGRID) [PMID 26186194, 28514442, 33961781]; SIL1 (BioGRID) [PMID 33961781]; SLC10A7 (IntAct/BioGRID) [PMID 26186194, 28514442, 33961781]; SLC25A13 (BioGRID) [PMID 33961781]; SLC25A15 (BioGRID) [PMID 33961781]; SLC25A16 (BioGRID) [PMID 33961781]; SLC25A20 (IntAct/BioGRID) [PMID 26186194, 28514442, 33961781]; SLC25A33 (BioGRID) [PMID 33961781]; SLC25A4 (IntAct/BioGRID) [PMID 26186194, 28514442, 33961781]; SLC25A40 (BioGRID) [PMID 26186194]; SLC25A5 (BioGRID) [PMID 33961781]; SLC25A6 (IntAct/BioGRID) [PMID 26186194, 28514442, 33961781]; SLC27A6 (BioGRID) [PMID 33961781]; SLC38A10 (BioGRID) [PMID 33961781]; SPG7 (IntAct/BioGRID) [PMID 26186194, 28514442, 33961781]; SQOR (BioGRID) [PMID 33961781]; SRPK2 (BioGRID) [PMID 26167880]; STK11IP (BioGRID) [PMID 26186194, 33961781]; SYNJ2BP (BioGRID) [PMID 33961781]; TAP1 (BioGRID) [PMID 33961781]; TCTN3 (BioGRID) [PMID 33961781]; TEX264 (IntAct/BioGRID) [PMID 26186194, 28514442, 33961781]; TIMMDC1 (BioGRID) [PMID 33961781]; TMEM39B (IntAct/BioGRID) [PMID 26186194, 28514442, 33961781]; TMEM59 (BioGRID) [PMID 33961781].
ISLR interacts with TRMT2A (BioGRID) [PMID 33961781]; TTC13 (BioGRID) [PMID 33961781]; TUBA1A (BioGRID) [PMID 26186194, 33961781]; TUBA4A (IntAct/BioGRID) [PMID 26186194, 28514442, 33961781]; TUBB3 (IntAct/BioGRID) [PMID 26186194, 28514442]; TUBB4A (IntAct/BioGRID) [PMID 26186194, 28514442]; TUBB8 (IntAct/BioGRID) [PMID 26186194, 28514442, 33961781]; USP3 (IntAct/BioGRID) [PMID 26186194, 28514442, 33961781]; VAPA (BioGRID) [PMID 26186194]; XRCC3 (IntAct/BioGRID) [PMID 26186194, 28514442, 33961781]; ZNF562 (IntAct/BioGRID) [PMID 26186194, 28514442, 33961781]; ZRANB3 (IntAct/BioGRID) [PMID 26186194, 28514442, 33961781].